Organism: Homo sapiens
Source: Enrichr library Orphanet Augmented 2021
Set type: genes associated with a disease
Resource: http://www.orphadata.org/

Genes (100):
ABCC6P1 ABCC6P2 ABCD3 ACAT1 ACE2 ACO1 ACOX2 ADGRG6 ADH1A ADH6 AFM ALDH3A2 AMACR AMBP AOX1 APOC1 ARL1 ASS1 AZGP1 C11orf52 C6 CLDN12 CTNNA1 CTNND1 CYB5A
CYP2C18 CYP39A1 DHCR24 DOCK1 DSP EHHADH ENTPD5 EPB41L4B ERI2 ERLIN2 F11 FZD5 GOLIM4 GPAM GSTA2 HAO2 HIBADH HMGCS2 HSD17B12 HSD17B4 HSDL2 IDH1 KCTD3 LGR4 LRIG3
MAOA MAT1A MGST1 MMUT MOGAT2 MTARC2 MTND4P20 MYO1B NAT2 NR1H4 NUDT12 OTC PANK1 PCCA PCYOX1 PHYH PLA2G12B PLS1 PON2 PPIC PROS1 PTGR1 PTPN21 RAB17 RIDA
RNF128 SCARB2 SCP2 SEC16B SELENOP SERPINA4 SH3D19 SLC25A13 SLC2A2 SLC31A1 SLC38A4 SLC44A3 SLC7A2 SOCS6 SOWAHB SPR TMEM37 TOM1L1 TSPAN12 TSPAN6 TTC23 UGDH UGT1A4 UNC13B USO1

Gene list: Bifunctional enzyme deficiency ORPHA:300
